Organism: Homo sapiens
Source: Harmonizome dataset Pathway Commons Protein-Protein Interactions
Set type: interacting protein
Association: protein-protein associations from low-throughput or high-throughput protein-protein interaction data
Measurement: association by data aggregation

Genes (311):
EPC1, AIFM2, HSD17B4, ARFGAP1, CKAP4, OPHN1, SHE, KIF20B, MED12L, LOX, PPP2R3B, CEP170, RBM39, RFX7, TPP1, RAG1, KCNG3, ATP6V1D, ERP44, CYP2U1, TMPRSS11A, BICRA, CENPV, DYNLRB1, MAST4,
DNAH8, RUNX2, GABRR1, MATN4, RBFOX2, DENND3, TBL2, SBNO2, HADHB, TUBB3, ZBTB18, ZNF541, PCBP2, PRR11, FANCM, ZNF586, TXN, SUCLG2, SNRPD2, CNOT4, NPR1, DDX24, LUZP1, SMARCA5, PDLIM4,
ALPK3, CDK5RAP2, CAVIN3, H2AZ1, FRMPD4, ANLN, HNRNPC, ACACA, PGD, CSMD2, IMMT, IL1B, HIRA, FZR1, SMYD4, HCFC2, PFDN2, MUC3A, TMEM131L, CBFB, MIB1, ITGAL, ACACB, MIDEAS, DUSP15,
KLF10, PITX2, CNOT11, HOXB5, CALD1, SDHA, H2AC4, PREX2, NPTX2, NAIP, DDX51, BRWD1, TENM2, RRM1, QPCTL, ZNF106, SMC6, MUC5AC, UBTF, PLOD2, RPP30, DACT1, ATP5F1C, IGF2BP2, MAP7D1,
RUNX1, CDC26, PHF20, NCOR2, NPC1L1, ETV6, CPSF2, INSM1, DYNC1LI1, IL16, SDF4, DDX47, ARID5B, H3-3A, MRTFA, HNF1A, ATP5PO, USP10, RPS27L, KMT2A, LBX2, SAMD9L, PLEKHH1, PSMD2, SNRPF,
ZZEF1, FRMD6, TNS2, ABCA1, KANK2, GSK3B, CCM2L, PPIP5K2, LIMS1, AGPAT1, SERPINH1, FOXC2, CHAF1B, CEP55, MAP3K1, ZC3H18, SEC11C, HK1, MAP3K5, LRP1B, RAD50, NUP98, RPS16, PTBP1, MAX,
POLG, CTBP1, TUBA4A, SETX, HOXA10, XYLT1, ABRA, EXOSC1, PDHA2, MFHAS1, CALCOCO2, SIPA1L3, MCM4, DIP2B, MYO1D, BPTF, PRRC2A, DIRAS2, TNPO1, ZNF740, PML, MAP1A, TNR, CYBA, POP4,
PRG4, CDC42EP1, WDFY3, NOMO2, TRAK1, NRDC, PDS5B, SQOR, RPRD2, ADAMTS20, TUBB6, TEX2, AP4B1, LCN12, GEMIN5, EP400, SMTN, TAF2, UBA1, AHNAK2, MCF2L2, AJAP1, CTR9, FOSL2, RALGAPA1,
RRP1B, C4A, SLC25A10, RAB11FIP5, CSF1, ATM, POLR3A, ETV3, CDV3, USP48, SHANK2, SACS, KARS1, SYNE1, RPS21, PALD1, BUB1, MYC, TPH1, BRD10, TRRAP, KIAA0319, LGALS7B, SGO2, CNTN5,
ACTC1, DNAJB12, RBM10, USP36, BAHCC1, HSPB1, CFL1, MRGBP, MRPL14, RPL26L1, PRKAR1B, ZNF354B, MTRF1, ZC3H7B, EHHADH, MAGEB10, RBFA, RIMS2, FAF2, UBA52, FN1, YAF2, LGALS1, SNX19, ADNP,
CFAP91, GFPT1, RPS2, KALRN, PPA2, CLSTN1, ABCA9, JUN, PSMA3, ELFN1, XKRX, CACNA1G, ZFHX3, FAM117B, PHF6, GPR158, PLA2G4A, FLNA, TRAP1, DPM1, TRABD2A, ARG1, PADI2, H2BC14, WIPF1,
ERBIN, FERMT3, MAGI1, H1-1, TDG, ST6GALNAC6, GTF3C4, FASTKD1, DENND6B, TNFRSF18, NAV3, NFIL3, FZD10, CROCC, ZBTB40, CLEC11A, SH3RF1, DHX58, MAP3K7, TRPM1, TUFM, PSMC1, UQCRFS1, MCTP2, ARID4B,
MYO18A, ZNF703, AHNAK, OBSCN, PKM, ABCB1, NCOR1, SUCLG1, AGK, SPATA31H1, OTUD4

Gene set: KIF12
kinesin family member 12. KIF12 is a member of the kinesin superfamily of microtubule-associated molecular motors (see MIM 148760) that play important roles in intracellular transport and cell division (Nakagawa et al., 1997 [PubMed 9275178]).[supplied by OMIM, Mar 2008] (NCBI Entrez Gene Database, 113220)
Link: http://www.ncbi.nlm.nih.gov/gene/113220
